# regulation of synaptic plasticity (GO:0048167)

Organism: Rattus norvegicus
Source: miEAA, GO Annotations indirect mature

microRNAs (10):
- rno-miR-376b-5p
- rno-miR-134-5p
- rno-miR-124-3p
- rno-miR-206-3p
- rno-miR-132-3p
- rno-miR-139-5p
- rno-miR-10b-5p
- rno-miR-30a-5p
- rno-let-7d-5p
- rno-miR-29a-3p
